Organism: Mus musculus
Source: Alliance of Genome Resources curated wild-type expression
Aspect: anatomical structure

Genes expressed here (1):
- Aqp1 (aquaporin 1): (TS28, immunohistochemistry) PMID:19367412

Structure: outer renal medulla vasa recta
Identifier: EMAPA:36560
Parent terms: is a renal medullary capillary
